Organism: Homo sapiens
Source: Harmonizome dataset GO Biological Process Annotations
Set type: biological process
Association: gene-biological process associations from curated gene annotations
Measurement: association by literature curation

Genes (8):
PTK2, GH1, STAT3, PXN, JAK2, SOCS2, GHR, PIK3R1

Gene list: growth hormone receptor signaling pathway
The series of molecular signals generated as a consequence of growth hormone receptor binding to its physiological ligand. (Gene Ontology, GO_0060396)
Link: http://amigo.geneontology.org/amigo/term/GO:0060396
